Organism: Homo sapiens
Source: DSigDB
Evidence: kinase inhibitor profiling, RBC panel

Targets (3):
- MAP4K4 (mitogen-activated protein kinase kinase kinase kinase 4): 6.61% of control activity at 0.5uM
- NUAK1 (NUAK family kinase 1): 14.59% of control activity at 0.5uM
- GSK3A (glycogen synthase kinase 3 alpha): 5.87% of control activity at 0.5uM

Compound: Kenpaullone
